# autosomal dominant adult-onset leukodystrophy without amyloid angiopathy

Organism: Rattus norvegicus
Source: Alliance of Genome Resources disease annotations
Evidence codes: IEA electronic annotation

A leukodystrophy characterized by adult onset of variable neurologic symptoms, including recurrent hemiplegic migraine associated with transient focal deficits, progressive motor abnormalities, and cognitive decline; brain imaging changes involving the deep cerebral white matter, posterior limb of the internal capsule, middle cerebellar peduncles, cerebral peduncles, and globus pallidus; micro- to macrocystic degeneration and cystatin C aggregates in the neuropil; and decreased cystatin C levels in serum and cerebrospinal fluid that has material basis in heterozygous mutation in the CST3 gene on chromosome 20p11.

Associated genes (1):
- Cst3 (cystatin C): implicated via orthology, IEA based on CST3 (Hsa)

Identifier: DOID:0070788
Synonyms: ADLDWA
Parent terms: is a autosomal dominant disease; is a leukodystrophy
